Organism: Sus scrofa
Source: Gene Ontology annotations
Aspect: biological process
Evidence codes: IBA biological aspect of ancestor; IEA electronic annotation

Genes annotated directly (3):
- USP44 (ubiquitin specific peptidase 44): involved in, IEA
- RAD21 (RAD21 cohesin complex component): involved in, IEA
- FBXO5 (F-box protein 5): involved in, IBA; IEA

Further genes annotated to more specific terms (19):
HASPIN, ZW10, BUB1B, SPDL1, BUB1, PRODH2, ATM, MAD1L1, KLHL22, ZNF207, BIRC5, ZWILCH, PLK1, MAD2L1, BUB3, TRIP13, IK, ZWINT, TEX14

GO term: negative regulation of mitotic metaphase/anaphase transition
Any process that stops, prevents, or reduces the frequency, rate or extent of the cell cycle process in which a cell progresses from metaphase to anaphase during mitosis, triggered by the activation of the anaphase promoting complex by Cdc20/Sleepy homolog which results in the degradation of Securin.
Identifier: GO:0045841
Synonyms: down regulation of mitotic metaphase/anaphase transition; down-regulation of mitotic metaphase/anaphase transition; downregulation of mitotic metaphase/anaphase transition
Parent terms: is a regulation of mitotic metaphase/anaphase transition; is a negative regulation of mitotic nuclear division; is a negative regulation of mitotic cell cycle phase transition; is a negative regulation of metaphase/anaphase transition of cell cycle; is a negative regulation of mitotic sister chromatid separation
Regulates: negatively regulates metaphase/anaphase transition of mitotic cell cycle
Child terms with annotated genes: mitotic spindle assembly checkpoint signaling (19)
